Organism: Homo sapiens
Source: Harmonizome dataset Pathway Commons Protein-Protein Interactions
Set type: interacting protein
Association: protein-protein associations from low-throughput or high-throughput protein-protein interaction data
Measurement: association by data aggregation

Genes (563):
RPS26, RPL14, SMN2, PHB1, CFH, ACIN1, CAMTA1, CACNA1I, AKAP8L, HUWE1, PES1, AHSG, MYCBP, NUP153, RPS3, MED13, KPNA2, CALU, RPL28, PALB2, CRB1, TEX10, PEG3, NUP133, FKBP4,
PPP6R2, SIRT7, RPL13, PLAG1, MCF2L, RPL11, IKZF1, PPP1CC, EIF6, SIRT1, IPO4, MED8, HNRNPL, MYCBP2, MED29, GCN1, AGO1, MED20, SART3, POLR2I, GFAP, CLPB, IGHG1, EMD, DDX31,
MYLK3, DIMT1, OXA1L, PRNP, UBC, YARS2, PML, SLA2, ATP1A1, GNL3, RPL7A, BDH1, MDN1, SNW1, RIF1, SLC25A6, DNAJA3, MED7, CETN1, ANKRD28, PDCD11, MED19, CCT4, AKAP8, PRKAB2,
CNOT7, NOP2, UTP6, CEP44, KIAA0232, MED11, CHKB, TTC27, BAG2, PPP6R1, NUMA1, RPN1, NLRC4, IGDCC4, APOC3, RPL37A, RPL26, RPL21, RPL23, RPL6, SRRM2, ADRA1B, HSPA1B, TRIM71, ADNP,
MSH6, NOS2, ETV5, ADAR, RPS13, SUGT1, MCCC2, TMEM33, RPS5, GTF3C4, GEMIN4, SSR1, PIWIL4, MIA2, RPL24, ELAVL1, MED30, RBM14, IFRD1, TTR, DLX4, KRT5, TNRC6A, SRSF3, RPL3,
PIWIL1, EBNA1BP2, MED9, CDC45, SORBS3, RBM22, RPL23A, PRKRA, RPL12, HP, TTPAL, RPS7, EGFR, TBL2, RCOR2, XPO1, RPL13A, IPO7, XRN2, ZNF346, KCNMA1, RCN1, MED16, ST13, EXOC4,
IGKC, MED14, MTFR2, APOA4, RPS27L, NUP85, UBB, SMC3, KRT13, SLC25A5, TNRC6B, MED13L, PSMD3, RPLP0, RPL18A, UBA52, RBM28, LYAR, IPO9, WDR36, RPL4, EIF4A3, PRSS1, FMR1, NOC3L,
CETN3, ITIH1, RBM10, RPS15A, SNRNP200, LDB3, RUNX1, FTSJ3, TTN, UPF1, RCN2, FARSA, PPP5C, OTOP2, DMD, CALCOCO2, POLR2E, DDB1, PHC3, DDX3X, TOP1, MATR3, EDC4, F7, STAG1,
XRCC6, SF3B3, XAB2, PDZRN4, SLC25A3, RPS4X, MED24, SLC39A7, ILF2, DGKG, SEC16A, AMPD3, RANBP2, MED12, RPL15, LUC7L3, NPHS1, HNRNPUL1, SNRPD1, SF3A1, FBXL14, HPX, HSPA9, CAD, C1QBP,
PDCD2, RB1, IMMT, OBI1, GTF3C1, RPS27, NUP93, PCBP2, CFB, PABPC3, SHPRH, POLR2C, GSN, CDK8, HNRNPF, AGA, PTBP1, PRKDC, HSP90AA1, BCLAF1, MED31, FGA, CCT3, RPL35, UBR5,
DKC1, APOC2, CDKN2AIP, FXR2, RSL1D1, MED23, PDCD1, RUVBL1, RPL35A, DNAJA2, MYL4, ZNF292, JARID2, GCFC2, KHSRP, IK, RPL38, EXOC6, GNL2, GJC2, RPS3A, RUVBL2, MMS19, STAU2, RPL10,
SYNCRIP, TRMT112, WDR33, ATP2A3, RLF, DDX50, YBX2, MCM6, MED17, NKRF, ZBTB9, MED26, H1-2, POLR2J, POLR2G, HADHA, KCTD17, PPAN, CFD, YBX3, CCNA2, TTF2, RPL17, TMPO, H3C2,
PCDH1, PRSS3, KRT6A, HSPD1, HBA2, DHX30, DDX18, SACS, KRT6B, APOE, DDOST, MED22, POLR2A, HSD17B12, HERC5, UTP18, AURKA, ATG2B, PLA2G4F, DCD, RPL19, CNOT1, SHCBP1, SON, POLR1A,
APOC1, MED27, MOV10, SLC1A5, COPA, RPL27A, PPP6R3, AGPS, HJURP, SCAF1, PHB2, ERLIN2, AGO2, YLPM1, RPS2, HEATR1, HDAC11, PELP1, GTPBP4, HAUS7, AIFM1, CUL3, GPN3, IGF2BP3, WDR74,
BBC3, OR2T6, DNAJB11, SLC25A42, SF3B1, ANKRD52, RBM12B-AS1, WDR77, PDE4B, KRT14, AP1M1, CDCP1, CCNC, MLF2, TIAM1, RPL18, RPS6, CEBPZ, ZNF232, POLR2H, ZMYM2, CMSS1, CDK3, FXR1, DDX27,
APOA2, RYR2, MED15, F2, STAU1, PIWIL3, CCDC124, IPO8, KRR1, ATAD2, GARIN5B, OR8D2, SGO2, MED6, TARDBP, DNALI1, NUP98, NONO, MED21, DHCR7, NDUFA10, RPS9, POLR2D, CLCA2, DHX36,
PAK1IP1, MYSM1, PPM1G, ZNF326, DERL1, HSPA1L, GEMIN2, TOLLIP, WDR18, FN1, ILF3, CLNS1A, NOP53, SMC4, NPM1, DNAJB2, PAXBP1, EIF4A1, SSB, MED28, RBM39, DNM2, TCP1, U2SURP, SUPT5H,
ZFR, EEF1A1, ATM, MYBBP1A, FBL, ALB, COXFA4, SMC1A, KRT1, RESF1, POLR1C, FKBP5, SSR4, CPT1A, POLR2B, WRNIP1, KRT10, SLC25A13, RPL8, RBM4, TLN2, DDX47, CETN2, PIWIL2, RBM34,
NOP56, PRMT5, MED4, H2AC4, USP49, SCN5A, PABPC4, NUCLEOLIN, USP44, PF4V1, HHIP, IGF2BP1, SF3B2, THRAP3, SETX, AGO4, KRT9, TMLHE, LRPPRC, CABLES1, MED25, HNRNPCL1, ALOX5, CUL4A, NCOA3,
DHX58, CROT, RPS20, HDAC6, OBSL1, H1-10, DDX52, GRAP2, DHX9, SYNE1, POP1, EPRS1, CST3, PCED1B, RPL29, RPL7, TARBP2, EIF4B, PRPF19, KDM1A, DDX20, ATP1A3, EIF2AK2, PRKACA, STIP1,
EIF2B4, DCC, RPL27, SERPING1, TSC22D1, TRAPPC11, APOA1, CDK19, SYNE2, PURA, HNRNPC, LAS1L, NOP58, UTP14A, FLG2, AP4E1, MTFR1, HNRNPM, PNN, POLR2F, MED1, RANBP3, DNAJA1, NCOA6, RRP12,
SPAST, LAT, NAT10, GABBR1, TAB1, LRRC4, QTRT2, SLC9A8, BAZ1B, MED10, SPATA31A7, SLC7A9, PRPF6, DDX39A, PHIP, MED18, UTP4, RPL10A, PABPC1, DNTTIP2, OR3A2, MAIP1, HSP90AB1, KLK3, HNRNPU,
PTGES3, STOML2, ITGB5, SH3BP5, ITGA2, ATAD3B, DNAJB6, PPBP, FARSB, POLR2L, TFIP11, KRT16, AGO3

Gene set: DICER1
dicer 1, ribonuclease type III. This gene encodes a protein possessing an RNA helicase motif containing a DEXH box in its amino terminus and an RNA motif in the carboxy terminus. The encoded protein functions as a ribonuclease and is required by the RNA interference and small temporal RNA (stRNA) pathways to produce the active small RNA component that represses gene expression. Alternative splicing results in multiple transcript variants. [provided by RefSeq, Sep 2010] (NCBI Entrez Gene Database, 23405)
Link: http://www.ncbi.nlm.nih.gov/gene/23405
